Organism: Mus musculus
Source: miEAA, GO Annotations indirect mature

microRNAs (164):
mmu-let-7b-5p, mmu-let-7e-5p, mmu-miR-103-3p, mmu-miR-106a-5p, mmu-miR-106b-5p, mmu-miR-10a-5p, mmu-miR-10b-5p, mmu-miR-1187, mmu-miR-1192, mmu-miR-1193-3p, mmu-miR-1197-3p, mmu-miR-1199-5p, mmu-miR-1224-5p, mmu-miR-124-3p, mmu-miR-124-5p, mmu-miR-125a-5p, mmu-miR-125b-5p, mmu-miR-126a-3p, mmu-miR-129-1-3p, mmu-miR-129-2-3p, mmu-miR-129-5p, mmu-miR-136-5p, mmu-miR-139-5p, mmu-miR-141-3p, mmu-miR-143-3p,
mmu-miR-145a-5p, mmu-miR-146a-5p, mmu-miR-148a-3p, mmu-miR-149-5p, mmu-miR-15a-5p, mmu-miR-16-5p, mmu-miR-17-5p, mmu-miR-181a-5p, mmu-miR-1843a-5p, mmu-miR-185-5p, mmu-miR-1896, mmu-miR-1904, mmu-miR-1912-3p, mmu-miR-1934-5p, mmu-miR-1955-3p, mmu-miR-1955-5p, mmu-miR-195a-5p, mmu-miR-1967, mmu-miR-19b-3p, mmu-miR-200a-3p, mmu-miR-200b-3p, mmu-miR-200c-3p, mmu-miR-203-3p, mmu-miR-203-5p, mmu-miR-204-5p,
mmu-miR-208a-5p, mmu-miR-20a-5p, mmu-miR-210-3p, mmu-miR-217-5p, mmu-miR-221-3p, mmu-miR-222-3p, mmu-miR-223-3p, mmu-miR-23a-3p, mmu-miR-24-3p, mmu-miR-26a-5p, mmu-miR-27a-3p, mmu-miR-27b-3p, mmu-miR-290a-5p, mmu-miR-292a-5p, mmu-miR-297a-5p, mmu-miR-301b-3p, mmu-miR-3064-3p, mmu-miR-3064-5p, mmu-miR-3065-5p, mmu-miR-3067-5p, mmu-miR-3072-3p, mmu-miR-3079-5p, mmu-miR-3082-5p, mmu-miR-3085-3p, mmu-miR-3088-3p,
mmu-miR-3090-3p, mmu-miR-3095-5p, mmu-miR-3098-3p, mmu-miR-30a-5p, mmu-miR-30c-5p, mmu-miR-30e-5p, mmu-miR-3104-3p, mmu-miR-3105-3p, mmu-miR-3110-5p, mmu-miR-324-3p, mmu-miR-329-3p, mmu-miR-338-5p, mmu-miR-339-5p, mmu-miR-340-5p, mmu-miR-344d-3p, mmu-miR-344e-3p, mmu-miR-34a-5p, mmu-miR-34b-5p, mmu-miR-3572-3p, mmu-miR-362-3p, mmu-miR-362-5p, mmu-miR-369-3p, mmu-miR-374b-5p, mmu-miR-374c-5p, mmu-miR-376b-3p,
mmu-miR-381-3p, mmu-miR-3971, mmu-miR-410-3p, mmu-miR-421-3p, mmu-miR-425-5p, mmu-miR-429-3p, mmu-miR-433-3p, mmu-miR-434-3p, mmu-miR-449a-5p, mmu-miR-450b-5p, mmu-miR-466a-5p, mmu-miR-466d-5p, mmu-miR-466e-5p, mmu-miR-466f, mmu-miR-466f-3p, mmu-miR-466f-5p, mmu-miR-466h-5p, mmu-miR-466i-3p, mmu-miR-466i-5p, mmu-miR-466j, mmu-miR-466k, mmu-miR-466l-3p, mmu-miR-466l-5p, mmu-miR-466m-3p, mmu-miR-466m-5p,
mmu-miR-466n-5p, mmu-miR-466o-3p, mmu-miR-466p-5p, mmu-miR-467e-5p, mmu-miR-467f, mmu-miR-467h, mmu-miR-495-3p, mmu-miR-497a-5p, mmu-miR-503-5p, mmu-miR-504-5p, mmu-miR-5099, mmu-miR-5101, mmu-miR-5108, mmu-miR-511-3p, mmu-miR-5125, mmu-miR-5135, mmu-miR-539-3p, mmu-miR-539-5p, mmu-miR-541-5p, mmu-miR-664-3p, mmu-miR-665-3p, mmu-miR-669b-5p, mmu-miR-669f-3p, mmu-miR-669m-5p, mmu-miR-677-5p,
mmu-miR-680, mmu-miR-690, mmu-miR-692, mmu-miR-694, mmu-miR-706, mmu-miR-709, mmu-miR-741-3p, mmu-miR-758-3p, mmu-miR-7a-5p, mmu-miR-7b-5p, mmu-miR-873a-5p, mmu-miR-9-5p, mmu-miR-93-5p, mmu-miR-96-3p

microRNA set: protein phosphatase binding (GO:0019903)
